# Chubby cheeks

Organism: Homo sapiens
Source: Enrichr library DisGeNET
Set type: genes associated with a disease
Resource: https://www.disgenet.org

Genes (82):
ACTB ATP7A ACTG1 MAP2K2 TGDS WDR19 HSPG2 SOX11 SLC26A2 AGL SH3PXD2B CRLF1 ELN ASXL1 PIK3CA DPYD FLNA KIF1A FBN1 SC5D GPR101 BRAF IDUA MLXIPL B9D1
TBCE SIM1 CLCF1 PCLO MOCS1 RPGRIP1 PAX1 TMEM67 WDPCP IFT122 H1-4 RPGRIP1L MAP2K1 TMEM107 KRAS KLHL7 B9D2 IER3IP1 TCTN2 MKS1 WAC EXTL3 CC2D2A PCNT CEP290
ZNHIT3 OCRL MOCS2 KIDINS220 TMEM216 NALCN NRAS STX16 NEK9 TBL1XR1 CSPP1 SH3BP2 FGF3 EIF2S3 TMEM231 NOTCH2 SHANK3 TCF4 ALDH18A1 IFT52 EFEMP2 TAFAZZIN EYA1 HRAS CCDC88A
GNAS CDK5 MAP3K7 LMNA AIP FBLN5 EDN1
